Organism: Homo sapiens
Source: miEAA, miRTarBase mature

microRNAs (12):
- hsa-miR-1290
- hsa-miR-16-5p
- hsa-miR-192-5p
- hsa-miR-215-5p
- hsa-miR-30a-3p
- hsa-miR-30d-3p
- hsa-miR-30e-3p
- hsa-miR-369-3p
- hsa-miR-375-3p
- hsa-miR-4291
- hsa-miR-545-3p
- hsa-miR-603

microRNA set: ARL2BP
